Factor: IRF9 (interferon regulatory factor 9)
Organism: Homo sapiens
Source: GTRD 20.06 (part 1 of 2)
Method: at least one ChIP-seq meta-cluster of the factor in the promoter, -1000 to +100 bp from the transcription start site

Bound genes (3437):
LCEP1, FGFR2, KIF6, PLEKHH1, RPL21P29, ZNF641, ENSG00000251209, CRLF3, MIR8077, ENSG00000237158, PNISR, TANC1, ODAD3, AC011131.1, N4BP2L1, ENSG00000275645, DAPK2, CROCCP2, ENSG00000231648, CYP4Z1, D2HGDH, RNU2-8P, CSK, NDST2, RENBP,
ENSG00000267389, APOOP2, TYW1B, ENSG00000230630, ENSG00000278586, GPATCH8, ENSG00000260255, RNASET2, SNHG35, LINC01558, PDCD1LG2, ZC3H4, ENSG00000255606, AC074011.1, IFNGR2, TYRP1, EP300, SCAF8, FMO2, ERCC1, AL139412.1, DPP9, KCTD2, EEF1A2, RUSC1,
BTNL9, B3GAT1, Metazoa_SRP, CCSER1, ENSG00000242849, ENSG00000273259, RN7SL41P, QTGAL, PLGRKT, IFI6, DIXDC1, TAP2, CYB5R4, CYRIB, MARCHF10-DT, LOC100419045, CAMTA2, ENSG00000234618, PDC-AS1, NR1H3, COL4A3, LRRN2, ENSG00000279474, LOC124906712, AC093083.1,
ENSG00000227706, FOXJ3, C3P1, LINC02809, MRPL33, KMT2C, NTRK1, LVRN, YAP1, RAB2B, ENSG00000232857, SMAD6, EPHB2, CYP4A11, OSBPL7, AL359636.2, DOHH, RPL23AP90, BPHL, APLF, AC068643.1, ENSG00000269565, ENSG00000237877, CTPS1, NFIL3,
ARNT2-AS3, ZNF692, AL353622.2, RBM6, WNT11, AC012368.1, SLC17A4, SREK1, TMEM33, ABLIM2, ENSG00000225069, ETFDH, CDK17, ENSG00000260624, HMGB1P30, CAMSAP1, ENSG00000250038, AL513314.1, SYT5, LOC124905069, VPS29, FEZ2, SLC44A3, TAFA5-AS1, GMNC,
ANKRD44-AS1, GOLGA5, CCDC146, CFAP221, OR4S2, SMUG1, AC079305.1, NOTCH2, CACNA2D3, SYDE1, AGT, PPFIBP1, ERMAP, LAX1, EOGT, ENSG00000255546, AACS, ABCA17P, SPG11, AC138207.1, KTN1, STK17B, GAPDHS, TMEM108, RIPOR1,
EPB41L2, MAP1S, PIGY, RAD23B, ARF1, SMPD4P2, ECHDC2, TFG, MICAL2, RNU6-363P, RNA5S12, EHBP1-AS1, SPEG, CARD8, OPTC, DOCK8, ENSG00000250393, KRT18P12, AC027682.2, LINC02153, HIC1, CEBPB-AS1, MIR194-1, RNU6-1041P, CASK,
ITLN1, ABHD14B, ENSG00000253384, PLRG1, NCOR1, PNCK, ENSG00000275666, ORMDL1P1, BIRC6, SERGEF, HOMER3, ENSG00000230021, ENSG00000249755, SLC13A3, MTND4P13, LINC02380, ENSG00000174840, ENSG00000232409, PTENP1-AS, AL356414.1, ATP13A3, AC084398.2, ARPC1AP1, SHC4, ENSG00000251463,
RAPGEF6, ANLN, ABCA6, TMIGD3, AC068234.3, SPON1, COL4A2, ARHGDIG, LONRF1, VANGL1, SIRT4, CCNG2, CTSC, ADGRG6, CBX4, LUC7L3, ZNF732, CARD10, HNRNPLL, FPR2, MTOR, NSUN4, LOC100418888, L1CAM, LINC00251,
ENSG00000240992, RPL35P3, ACOX2, MIR548B, REPS1, DENND4B, MIR5696, EEF1GP7, ZSCAN5A-AS1, GABRP, KLHL32, ALKAL1, CAP2P1, HSPD1P10, MIR520H, H2AZ2-DT, ENSG00000186448, ZNF235, PAX6, FLJ33534, ENSG00000219619, RPSAP5, LRRC25, MACF1, MARK2P4,
SRSF11, NPM1, PALMD, AMD1, ENSG00000124224, RIMKLA, CYP19A1, SPIDR, ENSG00000228624, HCAR1, MROH3P, SAMD9L, ARMH1, PRXL2AP1, OR10X1, SRSF3, PAK1, C6orf163, LOC100421775, ENSG00000278144, DLGAP1-AS6, TNFAIP2, ERBB2, RNU6-57P, HUNK,
PARP1, DHX30, ITGA6, ENSG00000283430, ENSG00000234119, SCLY, ENSG00000004866, MTDH, EBAG9, RAP1GAP, HDDC2, ENSG00000259117, CYP1A1, CENPF, TXNL1, OXR1, ENSG00000277426, ENSG00000260498, ENSG00000237978, COX6C, TULP2, SSPN-AS1, PLCL1, ZCCHC7, LOC105377253,
AC084871.1, RNU6-974P, AL162726.1, KBTBD8, ENSG00000253105, GABBR2, KDM5B, PSMC5, CUL9, SMCHD1, TMEM266, MIR6512, RNU6ATAC, ENSG00000269035, NTNG1, SNTG2, MAGI2, PFN2, AC093879.2, MTUS1-DT, ENSG00000238199, GSDMB, SUCLA2, BRIX1P1, AL034349.1,
TBC1D4, RNU6-1220P, IFITM3P2, RPL13AP, LRIG2, CES1, CCNK, DDX23, TWF1, LOC100421347, RNY1P2, SYBU, OR4N2, ADSL, ENSG00000251249, AC027682.3, ENSG00000251438, DDIT4L, ESPN, PAICSP7, ENSG00000228721, MED22, LRRC41, CLDN6, RNU6-939P,
POGZ, WARS1, GDF15, FBXL19, MIR6871, ELOVL1, ITPR1, PRKAB1-AS1, PTRH2, NIPSNAP3A, GJD3, GPR158, VIPR1, RNU6-983P, VPS35L, TRAPPC9, SIPA1L1, SIAH3, ADAM20P1, FGF18, SDHAP2, RNF220, ENSG00000256826, CCDC30, RNU6-1195P,
LOC105375875, IL1RAP, RNU7-56P, ENSG00000267174, ENSG00000256748, ENSG00000279248, AC032019.1, RN7SL258P, LINC01717, LOC102546299, TREML1, LOC100652960, ENSG00000215094, TNC, RCOR3, FMO6P, ADAMTSL1, MAP1LC3C, ENPP1, ENSG00000219881, OLA1, VCF1, PGK1, TFAP2A, LOC107984010,
MIR302CHG, TLCD4, ENSG00000213783, ENSG00000204003, ADAMTSL3, DNAJC28, MIR3972, ENSG00000258892, Y_RNA, DDX42, ZNF839, AC020917.3, LRIF1, PARP14, CEP44, ADAMTS9-AS1, AC106738.1, RNU6-932P, ENSG00000238153, RN7SKP177, SHFL, SAP30L, LINC01708, ENSG00000258197, ATP11B,
CHST14, ENSG00000257135, PHF3, ANXA4, PDGFRB, TMEM186, KCNK1, UTP18, RPL31P33, MARCHF10, PIGG, SEMA5A, ENSG00000237892, NTM, TRIM59, CFAP161, COL14A1, UBR5, DNAJA4, KRT36, AC093857.1, AC087362.2, PSME2P3, DNAJC7, KCTD3,
ENSG00000232909, NAXE, MTCO3P12, GABPB1, TMEM25, SCN3B, NCAM2, CNTN3, SLC6A13, SLC39A3, QKI, ARHGAP18, ENSG00000229431, SELENOM, SURF4, PLPBP, CBLIF, AGPAT1, STXBP4, ENSG00000254080, ZNF583, TMCC1, ENSG00000235701, UBR4, RBM22P13,
ENSG00000264388, CCR5AS, AC098484.2, RNA5SP365, ATG5, ENSG00000213187, ISYNA1P1, ENSG00000276972, INTS9, ANAPC7, SPRR2E, CFH, SLC1A1, GSDMC, AC093599.1, SMPD4P1, CPNE2, GZF1, RYR3, ANKLE2, PHF20L1, AC034238.3, LEMD2, CFB, KCTD6,
RPS6P22, TMEM219, ANKRD55, ZEB2, MRPL2, RNU6-10P, ENSG00000146147, ENSG00000233098, TET2, MCFD2, MTO1, ENSG00000242293, SLC25A48, TGS1, FAM87A, LUC7L, ENSG00000266445, RNA5SP34, LINC02869, AC012640.1, EXPH5, PTPN13, HEMK1, PCDHGC4, FASTKD4,
NPC2, TG, IKBKB-DT, AP006248.4, PCTP, LINC01500, ENSG00000213604, LOC101927822, AC092435.1, TRBJ1-1, ENSG00000254151, RPS11P2, NEAT1, IFNL1, KCNN3, ABCA10, SAMHD1, PSMD8P1, LINC01736, ENSG00000237263, AC122707.1, TRDD2, LZTFL1, SLFNL1, TRMT112,
ENSG00000254275, ANKRD13C, DNAJC24, RN7SL72P, PDE7B, AC131254.2, ZNF397, PTPRN, RNU6-56P, ENSG00000259257, ENSG00000280269, ENSG00000256077, CACNA1D, RPL26P2, ENSG00000241112, RN7SKP18, TMEM114, RNF187, EGFLAM, ASTE1, LRP1-AS, ARFGEF2, AC007603.1, MIR3678, RUSC1-AS1,
PSKH2, MIR367, ULBP1, RNF130, ACSBG2, RAB40B, STARD8, RNU6-44P, AP002340.1, TXNIP, MORF4L1, AC108142.1, LOC124904715, VPS50, ABCC9, TMEM14B, MTND4LP20, ENSG00000185607, CFAP144, NPL, MRPL3, ELK4, DNAAF11, TMEM161B, ENSG00000236407,
ENSG00000235494, CAPN8, TLCD3A, SELENOH, UFD1, ENSG00000224662, RABGAP1L, CNMD, HIP1R, ZYG11B, KMT2A, ENSG00000263748, OSGEP, ENSG00000279860, MRPL46, DOCK5, AC022819.1, AP3D1, RORA, UPF1, INSR, CATIP, MMP19, TAL1, ENSG00000273129,
PIERCE2, LINC02534, ENSG00000249287, SLC35F5, TTC17, SMYD3, ENSG00000232296, CTNNA1, TRHDE, DEFA1B, ENSG00000236411, APOB, HTR5A, LYST, GBA3, ENSG00000254348, HR, ENSG00000242314, ATP5IF1, DIS3L, TESC, SPAG1, AC009411.1, ENSG00000260909, GABRB3,
VILL, BOLA1, GRID1-AS1, MTND5P11, ENSG00000249069, LINC01501, ENSG00000253570, RDH5, SLC30A10, IQCJ-SCHIP1, ENSG00000256407, LOC100419356, AP1G1, NRXN2, MIR302D, PSD3, P4HB, ENSG00000265794, ENSG00000236333, LOC105374943, TUBE1, CAMK2B, AC012564.1, ZDHHC7, ZNF432,
FBXL18, AL158832.1, LOC124904721, GCC2, SMIM14, GAD1, LINC02355, TTYH1, KIF26B, AC008883.2, BTAF1, PARD3B, EGLN1, NCOA7, AC034102.3, PXDNL, EIF2B4, ESRRG, PRSS23, KCNQ1, ADAM11, ENSG00000254313, RNA5SP490, FLG-AS1, XRCC1,
PRIMA1, ZNF57, LINC00618, PDAP1, EIF2AK3, RETREG2, F13B, ENSG00000272162, ENSG00000253041, PNPLA2, FNIP2, TMEM248, MIR7-3HG, GLRX3P1, IQCJ, CBX5, ITPR1-DT, AL392172.1, MIR570, ENSG00000273137, AC114939.1, ITGB8, GATB, MPG, IL2RB,
HAL, FKBP5, AUP1, AL158152.2, ENSG00000279082, ECH1, FUCA2, AIRIM, ZNF654, CCT4, TRAPPC5, MCM3, PPP4R1, HNRNPC, ST3GAL3, BHLHE40-AS1, ENSG00000249593, ATP6V1C1, NEIL1, ENSG00000279719, AL022323.4, CSF3R, ENSG00000249881, ENSG00000271283, LINC01307,
CMPK2, PSME4, TRAF3IP2, AK5, CEACAM16, PGAP1, PRKAB1, MIR516A2, ENSG00000263154, AL031274.1, MGRN1, HMGB1P44, ENSG00000272801, ESCO2, SMC6, ENSG00000253135, WDR76, ENSG00000282502, IRF9, RNU7-153P, SHF, COMMD9, ENSG00000236796, TMSB4X, WT1,
HMBOX1, NAA40, SLC26A8, PNOC, PDLIM7, AC021678.2, YBX1, FMN2, OR5J7P, ZNF341-AS1, ZNF790, C1orf162, POLE3, TRIB3, LINC02749, DLGAP3, SUPT5H, ENSG00000254140, ENSG00000228108, CA12, EDEM3, ADAR, DEGS1, LINC01703, CERT1,
CASC3, ADPGK, RNU6-565P, ZIM2-AS1, MTND4P6, RPLP2, CAPS2, ENSG00000244361, AC010327.5, ENSG00000280186, AC090409.2, AC091182.2, AL499627.2, SPHK2, NRSN2, AC138207.4, KPRP, USP34-DT, AC002480.4, ASH2L, MGAT3, HSD17B7, BLTP1, SMTN, COQ9,
GBE1, LRRC37A16P, RB1CC1, ULBP3, LRIG3, SPATA42, ENSG00000218676, SEMA3E, SLC22A11, SLC7A8, PPP4C, RNU6-1092P, ENSG00000265028, SORT1, CCDC80, CEACAM19, CREG1, ZMYM2, RN7SL464P, GBA1LP, ZFYVE19, RCC1, ZNF224, GAPDHP51, DYTN,
UBXN4, FADS6, RNU4-71P, SLC5A6, RNU1-124P, ENSG00000177261, AK9, REST, RPSAP4, GOT1L1, SCART1, ENSG00000272897, RN7SL320P, SIDT2, ENSG00000264589, LAMB2, AC074032.1, EYA4, THPO, CTRB2, GPR162, TPM1, SAMD3, POMGNT1, AL023284.4,
ENSG00000237382, AL365205.4, GALE, ENSG00000258592, HLCS, ATP6V1E2, FHIP2B, MIR4519, LTBP4, MTND6P20, MB, CLPB, CAPN1-AS1, EXOC3, FCN3, ACY1, RND1, AL645608.1, ZFP37, KDM2A, RPL19P13, CCDC180, LOC105371574, MTHFD2, DNAJC11,
KLHL5, MIR6503, CRELD2, RPL13P6, ZNF444, BCS1L, PDZRN3, SCNN1D, BRAP, GORAB-AS1, CCDC88C, SMARCA2, PTPRZ1, MED25, ENSG00000257802, SETD3, WDR25, FBXO17, AC022509.4, LINC00240, SLX4IP, KCNAB1, PES1, RGS6, AC008764.6,
AP007216.2, OTOGL, CDK5RAP2, NMNAT2, FMO4, ENSG00000260318, CSNK1D, SNORA21, ENSG00000250441, OARD1, PRKCE, KRTAP2-4, YARS1, SETMAR, RN7SKP265, RNU2-23P, HK2, CFAP410, AP001972.4, TGFBI, SPNS1, PTPRM, KATNBL1, DNAJC5B, TBC1D10A,
PGBD2, CDC45, SLC5A11, AC092155.1, PDCD6IP, RNA5SP225, FOXN3-AS2, PLOD2, ZNF638, USP4, NAT10, MSH5, ENSG00000227379, AC079385.2, TARBP1, RNU6-765P, TMED1, CEP131, CDK12, DNAH14, TAS2R6P, EPS15L1, ENSG00000264644, KIAA0319L, PI16,
TMEM14A, DLGAP2, GNA11, ENSG00000248216, CCDC137P1, BLK, ENSG00000270679, GTF2IP12, CD44, AF099810.1, STIL, MUC19, DGCR8, CES5A, MYO3B-AS1, AXL, AZIN1, LINC03013, ZRANB2-DT, CDC42EP3, UCK2, LOC124903254, LRRC7, PHF14, ZFYVE1,
CST9L, C8orf44, ERVFC1, ENSG00000257725, RNU6-642P, LOC124902081, ENSG00000227624, NUP205, SKIC2, MCF2L, MIR562, ENSG00000231004, NRP2, NBR2, ENSG00000258981, LAMA4, PAX8-AS1, RPL34P18, AC012368.2, ENSG00000238085, COLQ, RN7SL788P, ENSG00000259950, LINC00705, AC097504.2,
ST18, RN7SL457P, GBA1, PABPC1L, AREL1, CC2D2A, GUSBP11, CLXN, LOC100422549, IGSF21, LOC124900421, RPS19P2, ENSG00000149557, ZFAT, FAM240B, TMBIM6, EPHX1, PPIL3, TRPC6, RN7SKP135, ENSG00000227634, GRAMD1B, GAB1, TOX2, HEXIM2,
TCF7, OSBPL9, AMPD1, LGALS8, MDP1, RGS22, RNU6-629P, TOE1, TDRG1, PARVA, IKBKB, ENSG00000268326, EMP3, HMGCS1, LOC100422493, ENSG00000234562, PTPN4, ARL4A, TTLL13, WDR26, DPF2, ENSG00000188985, SPA17, PTCD3, LOC100422641,
LINC01506, P2RY1, ENSG00000217495, ENSG00000271240, RNA5SP374, ZSWIM4, CCDC163, OSBPL5, RN7SL70P, LINC00210, ENSG00000112541, SLC25A23, MIR4472-2, WHR1, RNVU1-2A, ENSG00000258923, SDC2, C1orf105, MAPT-IT1, COL15A1, WDR91, APLP2, TRNT1, STAT1, ATP5MF,
NUDT4, LINC01892, CDH22, KPNB1, TTC23, AC012456.2, GABRG2, ARHGEF10, TRIO, EXOC6B, RNU6-130P, TARS2, ZNF124, AC092953.2, SUCLA2-AS1, AC008063.2, NRSN2-AS1, ACAA1, ENSG00000197214, DENND2C, RNF135, STIM1, LOC124900206, ENSG00000178636, C1orf174,
ZFHX3, AHNAK2, BZW1, FUCA1, POLR1A, MCCC2, CCT3P1, AL157931.2, XRRA1, MEIKIN, IQGAP2, FOLH1, NDUFB4, TBX2, TRPC4AP, COL21A1, MIR1322, TRAV39, WTAP, COX6CP5, AMPD3, BEST1, SNRK, RPS26, ENSG00000220515,
ZBTB44, NFIB, PRKCQ-AS1, SFT2D1, RN7SL273P, RIMS1, TTC29, DLK2, DHX40, IGKV4-1, CD2AP, MRPS15, RPSAP19, SGK1, JRK, AC099811.1, LINC00305, ENSG00000258796, SMBD1P, ENSG00000280177, GPR35, GMCL1, ENSG00000252011, RAB7A, LEAP2,
DISP3, C4orf46, MAP7-AS1, PGD, ENSG00000213003, AKAP9, ENSG00000251433, ENSG00000245526, RNU7-196P, RN7SKP285, CCR3, AC010181.2, GGCX, RNA5SP421, TRCR1, ZNF395, CLN3, LINC02446, MIR5188, IARS2, FKBP8, ADA2, ZMPSTE24, TGFB1I1, PNPT1,
USH2A-AS2, CNOT12, EAF1, ENSG00000244158, RAPGEF5, TDRKH, NFX1, UQCR10, ENSG00000255166, CTTNBP2NL, AL162412.1, LINC02990, PRPF40A, IFI27, LINC03152, PDZK1IP1, STPG1, BOD1L1, CDKN1A, AC020658.5, ENSG00000280132, ARHGEF12, GALNT13, RNU6-1198P, ZIM3,
ENSG00000255515, PFDN6, MDH1, RNU6-869P, PKP4, TM7SF3, NAP1L4, XYLB, ENSG00000120709, MTARC1, ARMH4, AL596325.2, FLVCR2-AS1, SREK1IP1P2, CPLX2, LOC124900450, SGSH, FBXO9, CLEC20A, SPO11, ENSG00000225777, HSD3B1, SOX9-AS1, DPP8, MAK16,
TLCD4-RWDD3, MYO7A, TRRAP, GEN1, AC093752.2, TSACC, FER, ELOCP23, RPL35A, AL359962.2, RFX4, CCT7P2, COL11A1, KDM4B, ENSG00000237361, C2orf80, PTGS1, ENSG00000278905, AL360091.1, SAC3D1, THOC7-AS1, SDHAF3, C5orf24, AL162385.2, ALAS1,
RALGAPA1P1, MYO1H, ENSG00000232352, AKR1A1, RNU6-975P, FUZ, LNX1, ENSG00000255921, ZNF630, MIR4659A, CARS2, MACROH2A1, ENSG00000255174, LINC00641, THRAP3P1, PACRG-AS2, ENSG00000270488, RBIS, MARCHF10-AS1, ENSG00000252409, TSSC2, KCNIP1, PUSL1, NRIP1, ITGB7,
SLF1, AOX1, AC118755.1, AC105020.1, RNA5SP431, RN7SL630P, TAF1A-AS1, AC122108.2, MST1L, FOXP2, ENSG00000271741, AC104232.2, GLS2, MIR8070, ERI1, C8orf34, TATDN1, RNU6-1187P, LINC02615, ZSWIM3, EML2, ABHD12, TIAM1, AC092067.1, CASS4,
SH2B3, ENSG00000225328, ENSG00000236277, ENSG00000240919, ANKRD42-DT, AL355581.1, ZNF710, ANAPC2, ISG20, HIPK3, PRR5, ADORA3, RPL35AP6, SREBF2, CXCL2, ZSCAN31, AGO2, DUSP23, DNAJA3, BRD2, ENSG00000280305, ACAP3, SLC49A4, BRD8, DTNA,
ANGEL1, LINC02997, MIR3912, SULF1, ACBD5, RAB3IL1, MEF2C-AS1, HDAC5, ODC1, SERINC3, PCNT, DOCK2, LSM10, ILF3, ENSG00000234872, CYP11B2, RPL19P8, CA1, CNIH4, CCT3, ASB2, C19orf38, PLBD1-AS1, DGAT2, SNORD117,
LINC03102, POLQ, IFITM10, AC005523.1, SPATA6L, ENSG00000268149, SNX19, GAL3ST2, EIF3B, ENSG00000223402, AJUBA, ENSG00000231916, TRIB1, POMT2, ENSG00000254119, UQCC1, PPWD1, TFPT, SMAD3, IL31RA, HRAS, TAMM41, AL671710.1, GABARAPL3, CPNE4,
TTC7B, SEC11A, RSAD2, MIR3612, GALNT16, AL031674.1, DUX4L37, ZHX3, AC008083.4, CCNE2, SMIM24, AC217774.2, RN7SKP42, AVEN, SULT6B1, MUC1, NPTX1, GCN1, ENSG00000231755, PIM3, GPR156, SEMA6D, ZNF320, NPHP1, ABCC3,
HEPH, HEATR5B, TCIM, LINC02532, CDK19, SSRP1, SOD2, POLG2, SLC25A10, EMC1-AS1, AC100843.1, NFATC2IP, CLGN, MYO5C, LRRC8D, HOXD11, AARS2, AC104964.4, NR1H5P, COQ6, SSR3, HOXA7, PHF20, SLAMF8, SORL1,
ENSG00000276055, CIBAR1, TENM3, IKZF1, ENSG00000230053, RN7SKP125, HCG20, YJEFN3, LIMS1, LINC02756, AC114550.3, SEPTIN9, PRKCSH, ZNF764, GTF2H4, ENSG00000270024, ENSG00000230952, ENSG00000241721, AC002310.4, SNORD87, ENSG00000245910, CD274, HACD2, ENSG00000205622, HPS3,
OXA1L, PHYKPL, TTC13, NUP50, COX6A1P4, LINC02475, ENSG00000242358, CCNL1, RNF149, MIR604, FKBP10, TMPRSS11B, INTS11, HIBCH, ANKRD13B, LOC105379230, TTC3, ZNF316, SLC35A4, AGBL1-AS1, OTP, HEBP2, LPIN1, MAP2, AGPAT5,
HHLA2, LEF1-AS1, MS4A3, ZNF354B, SNHG20, ATP6V0A1, ENSG00000282989, AC008735.1, BMP7, ABCA3, ABCC10, GPR137, PLPPR5, LIMK1, ARNT, FYN, PRRC2A, ENSG00000229468, ENSG00000229608, MCM6, RANBP17, LOC124901505, PRKAB2, MUC6, PPFIA3,
SLC67A2, SUCO, ENSG00000255040, AL034548.1, GLDC, DYNC1LI2, ADGRA3, MIR9-3HG, ENSG00000235787, LINC02068, TIMM44, STAT6, ENSG00000250048, MGAT4A, BLACE, ENSG00000253617, ENSG00000253535, ENSG00000228525, ARHGDIA, ENSG00000281162, ATP11A, KRT18P62, NKX3-1, UBE3B, LOC101927588,
PLEKHB2P1, MIR1283-2, APP, AC104389.5, DCAF12, FAM241B, ENSG00000261147, AC104779.1, ENSG00000250264, AC105290.1, LINC03040, LCP2, RARS1, EIF1, ENSG00000228453, DPF3, SNAP91, GALNT14, RBPJL, LY6G5C, NIPAL2, ENSG00000249311, SRPRA, DENND5B, C11orf91,
TMEM86A, FIZ1, CHMP4C, ENSG00000259100, BAZ2B, TRAV31, ARID1B, MTCYBP33, CCDC150, IL19, AL596188.1, RPS8P9, PLAAT1, NAA50, CDK18, DLC1, FAM181A, EIF4A1, GGA2, ENSG00000274481, LINC00538, PTPRF, SEC24C, QRSL1P2, COIL,
CAMKMT, MIR4766, ENSG00000236017, C6orf118, ENSG00000226766, ATP5MC2, DMBX1, TPT1, MIR302C, SETD6, PDIA5, GLDN, KDM5C, NRBP2, PMFBP1, OR6X1, MDH2, GLMN, ELMO2, SULT1E1, SLC22A1, SUN3, LOC100506444, MAN1C1, WARS2-AS1,
ENSG00000267121, NDUFB1P2, AKAP6, PPIEL, RNU6-770P, ZBTB20, LRBA, LINC01992, ATP6V1A, NSD3, PPIE, LINC00343, ENTPD1-AS1, ARL8B, RNU6-1103P, LOC124904522, GALNT3, STX6, ERI2, UBR2, SPAG17, ZNF208, TPRXL, DDX10, PRKAG3,
STK11IP, AC010320.1, SC5D, AC122129.2, OASL2P, ENSG00000270807, PNN, ATXN2, AC009486.1, ENSG00000217643, MFGE8, PTAFR, ENSG00000257364, AL133410.1, SBF2, LOC101926956, ENSG00000228275, MIR5093, BCCIP, ENSG00000258175, AC100810.3, RNF222, ENSG00000227653, AC105398.1, KCNB2,
C12orf76, RN7SL300P, SRBD1, HOOK2, AP003354.2, STARD3NL, SCMH1-DT, PDS5A, AAK1, ENSG00000258870, ENSG00000257126, TNRC6C, FAM156A, SLC9B2, LOC645405, ARID3C, MIR1207, ADCY7, RNF25, MATR3, NUP35, TMEM68, MMP13, AC105105.1, ENC1,
RAB19, IL36G, PLEKHG2, TARS1, SLC9D1, FBP2P1, LOC105372155, S100A10, RPL21P97, ENSG00000278942, TRAPPC14, TRIM66, CSNK1G2, ENSG00000279438, HERPUD1, ZRANB3, RPL23AP92, CSTPP1, CCDC28B, MED7, RPL32P3, SOX12, HNRNPH1, LINC02596, PPCS,
SPINDOC, TNNI1, CARD9, ENSG00000258983, C1orf50-AS1, CFAP96, ATF7IP2, UBE2G2, ENSG00000206168, ENSG00000259899, AC098614.1, BUB1B, ENSG00000257514, SIAE, CYP27B1, PIK3CA, RPL13, RNF212B, STYXL1, CBFA2T3, CCT6A, MT-TT, ENSG00000232874, RMC1, SND1
